GO term: very long-chain fatty acid-CoA ligase activity
Species: Mus musculus
Database: Gene Ontology annotations
Description: Catalysis of the reaction: a very long-chain fatty acid + ATP + CoA = a very long-chain fatty acyl-CoA + AMP + diphosphate. A very long-chain fatty acid has an aliphatic tail containing more than 22 carbons.
Identifier: GO:0031957
Synonyms: very-long-chain fatty acid-CoA ligase activity; very-long-chain-fatty-acid-CoA ligase activity
Parent terms: is a fatty acid-CoA ligase activity
Aspect: molecular function
Evidence codes: IDA direct assay; IEA electronic annotation; IMP mutant phenotype; ISO sequence orthology; ISS sequence or structural similarity; TAS traceable author statement

Genes annotated directly (10):
- Acsl4 (acyl-CoA synthetase long-chain family member 4): enables, IEA; ISO
- Slc27a2 (solute carrier family 27 (fatty acid transporter), member 2): enables, IDA PMID:12048192; IMP (occurs in liver) PMID:12719378; IDA PMID:15699031; IMP PMID:20530735; 2 more
- Slc27a4 (solute carrier family 27 (fatty acid transporter), member 4): enables, IDA PMID:15653672; IMP (occurs in brain) PMID:15653672; IMP (occurs in skin) PMID:15653672; IMP (occurs in intestine) PMID:15653672; 3 more
- Acsbg1 (acyl-CoA synthetase bubblegum family member 1): enables, IEA; ISO; ISS PMID:10954726
- Slc27a5 (solute carrier family 27 (fatty acid transporter), member 5): enables, IEA; ISO
- Slc27a6 (solute carrier family 27 (fatty acid transporter), member 6): enables, IDA PMID:18258213; IEA
- Slc27a1 (solute carrier family 27 (fatty acid transporter), member 1): enables, IMP PMID:10593920; IDA PMID:18258213; IEA
- Acsbg2 (acyl-CoA synthetase bubblegum family member 2): enables, IEA
- Acsf3 (acyl-CoA synthetase family member 3): enables, IEA; ISO
- Slc27a3 (solute carrier family 27 (fatty acid transporter), member 3): enables, TAS; ISS; IEA; ISO
